FOXA2 (forkhead box A2)
Homo sapiens, ChEA3 tissue library, ovary

Content: genes co-expressed with the factor in samples of this tissue

Co-expressed genes (300):
ALDH1A1, MAGEA2, ANXA10, SERPIND1, CRKL, AKR1C2, RP11-643A5.1, CCL26, KIR2DS1, KIR2DL5A, ISX, VN1R48P, CLCA1, PRSS2, PI4KA, DEFA8P, RNF128, DEFA9P, SPINK1, HIGD1AP11, POU2AF2, SNAP29, APOL5, TFF2, ATF5,
S100P, TMEM156, UGDH, TMEM92, CCPG1, ST6GALNAC1, RP5-1155K23.4, TFF1, MAGEA12, GAS2L1P1, TMEM45B, CES1, HOMER2P1, ZNF74, SNRPEP5, PI4KAP2, HSPA8P13, MYO18B, TRIB3, SLC43A1, NR1H4, GSTA2, IL4, USP44, GPC3,
RP11-443P15.2, RP11-397G17.1, UGT1A9, INHBE, HNF1A, AKR1C1, GSTA1, TSPAN8, PDE9A, HSD17B2, IDH1, CBX4, HNRNPFP1, TOX3, CSTA, HIC2, ITIH2, CBR1, ASNSP1, SRXN1, RPL19P11, RP11-93O14.1, TCEA1P3, CYP4F3, ABCC2,
CTD-2005D20.1, TREHP1, UGT1A6, EEF1DP1, NUDT4, SLC7A2, FOXQ1, RETREG1, ALG1L11P, AC083899.1, RP11-680G24.4, AGR2, ALB, IGFL1, MLNR, GALNT17, RP11-489M13.3, MTND4P9, QSOX1, FAM107B, HNF4A, ENPP7P3, SH3BP4, PGD, DRD2,
UGT1A10, HMGB3P31, RNF152P1, AKR1B10, CES1P1, RP11-618I10.1, GCNT3, GPX2, RP4-738P11.3, UNC93A, SCGB1A1, PRDM16, UGT2A3, AKR1C3, DCAF4L2, RP11-288C17.1, HNRNPA1P46, DSCR4, TM4SF4, DPPA3, GS1-600G8.4, RP11-210L7.1, RP11-361F15.5, FOXA3, RP11-569G9.7,
HGD, MEMO1P1, CPA2, FZD5, HSPA5, OR2T10, CSAG1, CDH12, FGF19, ERRFI1, PTGR1, POU2AF3, SLC34A1, LGALS9C, ZNF771, CRYBG2, AL135787.1, CIMAP1C, FNDC9, AC011513.3, RP11-568A7.1, KRTAP9-12P, DUXAP2, RP11-132E11.4, LGALS9B,
PTPRH, KLK1, SEL1L3, AC016717.1, FXYD3, ZFYVE9P2, NRG2, CCL15-CCL14, AP003419.11, RPL23AP29, SLC27A2, UGT1A3, MAGEA6, SPRR1A, PIERCE2, LYZL4, AF228730.8, TSSK1B, MTND4LP22, PROM1, RPL5P6, GCLC, SLC9A3, MRGPRE, SEPHS2,
MAGEA3, SPAAR, SDC1, SPRR1B, TNFRSF9, ATP1B1, EPHX1, CRYBB2, RPL7P59, KRTAP10-2, TAS1R1, TCN1, SLC7A11, AC006960.5, RP11-326A19.5, RP11-403P14.1, GCLM, TM4SF5, CDHR2, ZDHHC19, CSAG4, AC005779.2, RPL13AP5, LMX1B, RDH12,
BAMBI, AC005336.4, ANG, RP11-616M22.10, RP11-5O23.1, DIPK1C, CEBPA, A1CF, DDIT3, RP11-274B21.12, RP13-644M16.4, MRPL43, SLC1A1, LARP6, RP11-468N14.1, MAFG, CRY2, APOH, ENPP7P13, CX3CL1, SRC, RP11-704M14.2, RP11-12L8.2, NPC1L1, REG4,
PANX2, KLHL22, PBLD, RP11-403F21.4, UGT1A1, STEAP3, LURAP1L, HSD17B11, AC012362.3, NDUFS5P2, C2CD4A, NUDT9, MYADML2, LDHAP7, ENTPD8, ADRA2C, AIFM2, DUSP21, SLCO3A1, STX1A, CICP3, ACVR1B, RCBTB2, GLYCTK, CEBPG,
STARD10, CHN2, GSR, VCX3A, FRG1FP, RPS4XP22, ERICH2, ADH1C, RP11-467M13.2, CDKN2B, RP11-166B2.9, RP11-680G24.7, RP11-958N24.4, HNF4G, RP4-738P11.4, CYP2D8P, SBSN, PVALEF, RP11-69L16.5, PKIB, SAMD5, RP11-295D4.7, MUC13, TSLP, TEKT2,
IGHV3-37, S100A2, RBP4, ADAMTSL2, PAGE3, ACOX2, SEMA4G, KLHL29, SOWAHB, ENPP7P11, LRRC71, MTND3P5, CTXND1, RNF186, MTNR1A, AC016712.2, HMX3, HABP2, MEGF9, GORASP2, AC142525.1, AKT1, MGST1, HYAL1, SERPINA4
